P32-ISH
Homo sapiens, Harmonizome dataset COSMIC Cell Line Gene CNV Profiles

cell line derived from -666 (Catalogue of Somatic Mutations In Cancer)

Set type: cell line
Association: gene-cell line associations by copy number variation of gene across cell lines
Measurement: copy number variation by microarray

High copy number (23):
XRCC4, MIR3977, SCARNA18, RPS23, ATP6AP1L, TMEM167A, FAM151B, ZCCHC9, SSBP2, MSH3, DHFR, CRSP8P, ANKRD34B, ACOT12, CKMT2, MTRNR2L2, LOC644936, SPZ1, ZFYVE16, RASGRF2, RNU5E-1, VCAN, ATG10

Low copy number (3):
BCL2L11, ACOXL, BTNL3
